# SGS_cell

Organism: Homo sapiens
Source: Enrichr library Jensen TISSUES
Set type: genes or proteins expressed in a tissue or cell type
Resource: http://tissues.jensenlab.org/

Genes (40):
EIF4G1 NUTF2 MYRIP EIF2S1 PABPC1 SGCA G3BP2 DDX6 TIAL1 DCP2 SSPN SYN3 PLET1 ZFP36 CAPRIN1 EIF4E VAMP4 SEMG1 G3BP1 FUS TNRC6A SAMD4A DDX3X SGCD ELAVL1
RBM42 USP10 TIA1 EIF4A2 TDRD3 TARDBP EIF3B SCG3 XRN1 SGCG LSM14A FMR1 YBX1 STX6 SUGT1
